Organism: Homo sapiens
Source: miEAA, NPInter mature

microRNAs (19):
- hsa-miR-15a-3p
- hsa-miR-2054
- hsa-miR-216a-3p
- hsa-miR-29a-3p
- hsa-miR-30e-3p
- hsa-miR-330-3p
- hsa-miR-377-3p
- hsa-miR-4262
- hsa-miR-493-3p
- hsa-miR-513a-3p
- hsa-miR-516b-3p
- hsa-miR-520a-3p
- hsa-miR-525-3p
- hsa-miR-548g-3p
- hsa-miR-548p
- hsa-miR-578
- hsa-miR-643
- hsa-miR-660-5p
- hsa-miR-96-3p

microRNA set: LYRM7
